Organism: Mus musculus
Source: miEAA, miRBase Chromosomes mature

microRNAs (89):
- mmu-miR-7083-3p
- mmu-miR-6244
- mmu-miR-7241-3p
- mmu-let-7a-5p
- mmu-miR-101c
- mmu-miR-191-3p
- mmu-miR-7243-5p
- mmu-miR-184-5p
- mmu-miR-1946b
- mmu-miR-7084-5p
- mmu-miR-138-5p
- mmu-miR-12206-5p
- mmu-miR-6237
- mmu-miR-425-5p
- mmu-miR-7242-3p
- mmu-miR-3109-3p
- mmu-miR-135a-5p
- mmu-miR-190a-3p
- mmu-miR-7650-3p
- mmu-miR-1900
- mmu-miR-1899
- mmu-miR-1970c-5p
- mmu-miR-7082-3p
- mmu-miR-711
- mmu-miR-7087-3p
- mmu-miR-7081-5p
- mmu-miR-7656-3p
- mmu-miR-7650-5p
- mmu-miR-7087-5p
- mmu-miR-199a-5p
- mmu-miR-34b-3p
- mmu-miR-5618-5p
- mmu-miR-7241-5p
- mmu-miR-5626-3p
- mmu-miR-7086-3p
- mmu-miR-125b-1-3p
- mmu-miR-135a-1-3p
- mmu-miR-7656-5p
- mmu-miR-138-1-3p
- mmu-miR-2136
- mmu-miR-6236
- mmu-miR-34c-5p
- mmu-miR-467h
- mmu-let-7a-2-3p
- mmu-miR-34c-3p
- mmu-miR-125b-5p
- mmu-miR-7088-5p
- mmu-miR-7083-5p
- mmu-miR-5710
- mmu-miR-7089-3p
- mmu-miR-7082-5p
- mmu-miR-8106
- mmu-miR-26a-5p
- mmu-miR-7081-3p
- mmu-miR-26a-1-3p
- mmu-miR-12205-3p
- mmu-miR-7085-3p
- mmu-miR-7242-5p
- mmu-miR-7089-5p
- mmu-miR-128-3p
- mmu-let-7g-5p
- mmu-miR-34b-5p
- mmu-miR-7084-3p
- mmu-miR-7088-3p
- mmu-miR-12205-5p
- mmu-miR-12204-5p
- mmu-miR-7090-5p
- mmu-miR-5133
- mmu-miR-100-5p
- mmu-miR-6386
- mmu-miR-191-5p
- mmu-miR-3109-5p
- mmu-miR-184-3p
- mmu-miR-100-3p
- mmu-miR-128-2-5p
- mmu-miR-130c
- mmu-miR-6385
- mmu-miR-7086-5p
- mmu-miR-7090-3p
- mmu-miR-5618-3p
- mmu-miR-1970c-3p
- mmu-miR-8107
- mmu-miR-7243-3p
- mmu-miR-5626-5p
- mmu-let-7g-3p
- mmu-miR-199a-3p
- mmu-miR-7085-5p
- mmu-miR-425-3p
- mmu-miR-190a-5p

microRNA set: Chromosome 9
